GDP-dissociation inhibitor activity
Drosophila melanogaster, Gene Ontology annotations

Prevents the dissociation of GDP from a GTPase, thereby preventing GTP from binding.

Identifier: GO:0005092
Synonyms: GDI
Parent terms: is a GTPase regulator activity
Child terms with annotated genes: Rab GDP-dissociation inhibitor activity (1); Rho GDP-dissociation inhibitor activity (1)
Aspect: molecular function
Evidence codes: IBA biological aspect of ancestor; IDA direct assay; IEA electronic annotation

Genes annotated directly (7):
- Dhit (Double hit): enables, IDA PMID:24560274
- eIF5 (eukaryotic translation initiation factor 5): enables, IBA
- Gdi (GDP dissociation inhibitor): enables, IDA PMID:8375508; IEA
- loco (locomotion defects): enables, IDA PMID:15937221
- pins (partner of inscuteable): enables, IBA
- Rep (Rab escort protein): enables, IEA
- RhoGDI (RhoGDI): enables, IEA
